RREB1 (ras responsive element binding protein 1)
Homo sapiens, TransmiR v3, literature

Repressed microRNAs (2):
- hsa-mir-143: feedback loop; PMID 22751122, 21159816
- hsa-mir-145: feedback loop; PMID 21159816, 22751122, 22936352
